Organism: Rattus norvegicus
Source: Rat Genome Database disease ontology annotations
Evidence codes: ISO sequence orthology; ISS sequence or structural similarity

Genes annotated directly (11):
- Gnrhr (gonadotropin releasing hormone receptor): ISO PMID:28502477
- Vegfa (vascular endothelial growth factor A): ISO PMID:26615570
- Mir155 (microRNA 155): ISO PMID:30653586
- Vdr (vitamin D receptor): ISO PMID:28146070
- Dnase1 (deoxyribonuclease 1): ISO PMID:28263100
- Mir200b (microRNA 200b): ISO PMID:28634212 | treatment, ISO PMID:28634212
- Abcb4 (ATP binding cassette subfamily B member 4): ISS from MouseDO
- Tnf (tumor necrosis factor): ISO PMID:9047083
- Cftr (CF transmembrane conductance regulator): susceptibility, ISO PMID:12783301
- RT1-Bb (RT1 class II, locus Bb): disease progression, ISO PMID:30487703
- Krt18 (keratin 18): severity, ISO PMID:26195313

Disease: primary sclerosing cholangitis
A sclerosing cholangitis characterized by fibroobliterative inflammation of the biliary tract, leading to cirrhosis and portal hypertension.
Identifier: DOID:0060643
Synonyms: primary sclerosing cholangitides; PSC
Parent terms: is a sclerosing cholangitis
